sodium ion transport (GO:0006814)
Homo sapiens, miEAA, GO Annotations indirect mature

microRNAs (438):
hsa-miR-6813-5p, hsa-miR-6761-5p, hsa-miR-5585-3p, hsa-miR-661, hsa-miR-3919, hsa-miR-4286, hsa-miR-4509, hsa-miR-4435, hsa-miR-1252-5p, hsa-miR-6845-3p, hsa-miR-3184-5p, hsa-miR-657, hsa-miR-6754-3p, hsa-miR-1271-3p, hsa-miR-23b-5p, hsa-miR-664b-3p, hsa-miR-2115-5p, hsa-miR-1185-5p, hsa-miR-1273h-5p, hsa-miR-5699-3p, hsa-miR-541-3p, hsa-miR-6738-3p, hsa-miR-125a-3p, hsa-miR-379-5p, hsa-miR-642a-5p,
hsa-miR-6741-3p, hsa-miR-339-5p, hsa-miR-192-5p, hsa-miR-6801-3p, hsa-miR-6817-3p, hsa-miR-4302, hsa-miR-7110-3p, hsa-miR-6871-3p, hsa-miR-6124, hsa-miR-10b-5p, hsa-miR-6851-5p, hsa-miR-6810-3p, hsa-miR-19b-1-5p, hsa-miR-4714-3p, hsa-miR-4722-3p, hsa-miR-4458, hsa-miR-128-3p, hsa-miR-4723-3p, hsa-miR-761, hsa-miR-30b-5p, hsa-miR-6788-5p, hsa-miR-370-3p, hsa-miR-577, hsa-miR-647, hsa-miR-8059,
hsa-miR-4305, hsa-miR-6756-3p, hsa-miR-7847-3p, hsa-miR-4310, hsa-miR-6779-5p, hsa-miR-3675-3p, hsa-miR-548g-5p, hsa-miR-4530, hsa-miR-24-3p, hsa-miR-6837-3p, hsa-miR-3138, hsa-miR-485-5p, hsa-miR-8064, hsa-miR-7854-3p, hsa-miR-3127-3p, hsa-miR-6833-3p, hsa-miR-4716-5p, hsa-miR-7111-3p, hsa-miR-30e-5p, hsa-miR-6742-3p, hsa-miR-7161-5p, hsa-miR-6134, hsa-miR-1910-3p, hsa-miR-6884-5p, hsa-miR-3613-3p,
hsa-miR-6749-3p, hsa-miR-1228-3p, hsa-miR-6802-3p, hsa-miR-6873-3p, hsa-miR-374a-3p, hsa-miR-3689a-3p, hsa-miR-4789-5p, hsa-miR-6516-5p, hsa-miR-6747-3p, hsa-miR-4329, hsa-miR-6499-3p, hsa-miR-4755-5p, hsa-miR-214-3p, hsa-miR-615-3p, hsa-miR-4251, hsa-miR-3187-3p, hsa-miR-450a-1-3p, hsa-miR-27b-3p, hsa-miR-29b-3p, hsa-miR-629-3p, hsa-miR-548f-5p, hsa-miR-5702, hsa-miR-588, hsa-miR-181c-5p, hsa-miR-636,
hsa-miR-361-5p, hsa-miR-1252-3p, hsa-miR-4279, hsa-miR-6858-5p, hsa-miR-5009-3p, hsa-miR-4420, hsa-miR-4762-3p, hsa-miR-181b-2-3p, hsa-miR-1976, hsa-miR-3920, hsa-miR-4257, hsa-miR-3650, hsa-miR-181d-5p, hsa-miR-4781-3p, hsa-miR-6893-3p, hsa-miR-6867-5p, hsa-miR-765, hsa-miR-4524a-3p, hsa-miR-3170, hsa-miR-3619-5p, hsa-miR-4641, hsa-miR-6769b-5p, hsa-miR-1827, hsa-miR-335-5p, hsa-miR-6841-3p,
hsa-miR-1915-5p, hsa-miR-6875-3p, hsa-let-7e-5p, hsa-miR-124-3p, hsa-miR-1281, hsa-miR-6794-3p, hsa-miR-548x-5p, hsa-miR-34b-3p, hsa-miR-5001-3p, hsa-miR-6795-3p, hsa-miR-423-5p, hsa-miR-516a-5p, hsa-miR-329-3p, hsa-miR-181b-3p, hsa-let-7b-5p, hsa-miR-2467-3p, hsa-miR-29a-5p, hsa-miR-6867-3p, hsa-miR-202-3p, hsa-miR-548aj-5p, hsa-miR-4695-3p, hsa-miR-2355-3p, hsa-miR-23a-5p, hsa-miR-19a-5p, hsa-miR-3927-3p,
hsa-miR-6823-5p, hsa-miR-550a-3-5p, hsa-miR-2114-3p, hsa-miR-1470, hsa-miR-3941, hsa-miR-933, hsa-miR-6811-3p, hsa-miR-3192-5p, hsa-miR-7160-5p, hsa-miR-7151-3p, hsa-miR-136-5p, hsa-miR-2276-5p, hsa-miR-29c-3p, hsa-miR-365a-3p, hsa-miR-16-5p, hsa-miR-4756-3p, hsa-miR-211-5p, hsa-miR-7977, hsa-miR-576-5p, hsa-miR-6780a-5p, hsa-miR-5571-5p, hsa-miR-323a-5p, hsa-miR-100-5p, hsa-miR-365b-3p, hsa-miR-660-3p,
hsa-miR-574-5p, hsa-miR-3646, hsa-miR-6772-3p, hsa-miR-6511a-5p, hsa-miR-6727-3p, hsa-miR-4689, hsa-miR-5006-3p, hsa-let-7a-5p, hsa-miR-5193, hsa-miR-522-3p, hsa-miR-6852-5p, hsa-miR-4744, hsa-miR-4803, hsa-miR-197-3p, hsa-miR-5682, hsa-miR-6862-3p, hsa-miR-6732-3p, hsa-miR-6501-5p, hsa-miR-1225-3p, hsa-miR-3529-5p, hsa-miR-6769a-5p, hsa-miR-7106-3p, hsa-miR-766-5p, hsa-miR-30c-5p, hsa-miR-6513-5p,
hsa-miR-593-3p, hsa-miR-5196-3p, hsa-miR-6791-3p, hsa-miR-133b, hsa-miR-6832-5p, hsa-miR-4684-5p, hsa-miR-3156-5p, hsa-miR-149-3p, hsa-miR-5586-5p, hsa-miR-6085, hsa-miR-6780b-3p, hsa-miR-4783-5p, hsa-miR-937-5p, hsa-miR-4291, hsa-miR-3929, hsa-miR-676-3p, hsa-miR-21-3p, hsa-miR-19b-2-5p, hsa-miR-562, hsa-miR-505-3p, hsa-miR-4667-3p, hsa-miR-1468-3p, hsa-miR-582-3p, hsa-miR-5002-5p, hsa-miR-550a-5p,
hsa-miR-548s, hsa-miR-205-5p, hsa-miR-3689b-3p, hsa-miR-4477a, hsa-miR-140-3p, hsa-miR-570-3p, hsa-miR-4781-5p, hsa-miR-4423-5p, hsa-miR-4712-3p, hsa-miR-3658, hsa-miR-3605-5p, hsa-miR-6892-3p, hsa-miR-200b-5p, hsa-miR-377-3p, hsa-miR-1323, hsa-miR-4701-5p, hsa-miR-4500, hsa-miR-4469, hsa-miR-188-3p, hsa-let-7f-5p, hsa-miR-548c-3p, hsa-miR-510-3p, hsa-miR-3689d, hsa-miR-6818-3p, hsa-miR-6500-3p,
hsa-miR-6855-5p, hsa-miR-648, hsa-miR-1343-3p, hsa-miR-6829-3p, hsa-miR-6883-3p, hsa-miR-3915, hsa-miR-4268, hsa-miR-1233-3p, hsa-miR-873-5p, hsa-miR-576-3p, hsa-miR-3202, hsa-miR-224-3p, hsa-miR-6885-3p, hsa-let-7g-5p, hsa-miR-4778-3p, hsa-miR-5680, hsa-miR-502-5p, hsa-miR-6881-3p, hsa-miR-7113-3p, hsa-miR-30c-1-3p, hsa-miR-4421, hsa-miR-411-5p, hsa-miR-10a-5p, hsa-miR-4780, hsa-miR-4668-3p,
hsa-miR-1-3p, hsa-miR-26b-5p, hsa-miR-4321, hsa-miR-377-5p, hsa-miR-6783-3p, hsa-miR-4263, hsa-miR-640, hsa-miR-214-5p, hsa-let-7i-5p, hsa-miR-3649, hsa-miR-6741-5p, hsa-miR-8075, hsa-miR-6748-5p, hsa-miR-4533, hsa-miR-1236-3p, hsa-miR-3148, hsa-miR-519e-5p, hsa-miR-122-5p, hsa-miR-100-3p, hsa-let-7c-5p, hsa-miR-6826-3p, hsa-miR-4727-5p, hsa-miR-8485, hsa-miR-887-5p, hsa-miR-3689c,
hsa-miR-4478, hsa-miR-3155b, hsa-miR-7162-3p, hsa-miR-4685-3p, hsa-miR-515-5p, hsa-miR-3124-3p, hsa-miR-548o-3p, hsa-miR-3977, hsa-miR-526b-5p, hsa-miR-1179, hsa-miR-141-5p, hsa-miR-6887-3p, hsa-miR-6890-5p, hsa-miR-7856-5p, hsa-miR-181b-5p, hsa-miR-204-5p, hsa-miR-6807-5p, hsa-miR-4721, hsa-miR-6784-3p, hsa-miR-876-3p, hsa-miR-186-3p, hsa-miR-653-3p, hsa-miR-6842-3p, hsa-miR-92a-2-5p, hsa-miR-6515-3p,
hsa-miR-579-3p, hsa-miR-455-3p, hsa-miR-3183, hsa-miR-6895-3p, hsa-miR-193b-5p, hsa-miR-6890-3p, hsa-miR-6880-5p, hsa-miR-5696, hsa-miR-4446-5p, hsa-miR-203a-3p, hsa-miR-7106-5p, hsa-miR-181a-5p, hsa-miR-4448, hsa-miR-3663-3p, hsa-miR-3160-5p, hsa-miR-484, hsa-miR-7157-5p, hsa-miR-412-3p, hsa-miR-4662a-3p, hsa-miR-3180-5p, hsa-miR-4639-5p, hsa-miR-4777-3p, hsa-miR-6888-5p, hsa-miR-6769b-3p, hsa-miR-3942-3p,
hsa-miR-4715-5p, hsa-miR-210-5p, hsa-miR-6809-3p, hsa-miR-29a-3p, hsa-miR-498-5p, hsa-miR-130b-5p, hsa-miR-6769a-3p, hsa-miR-6799-5p, hsa-miR-122b-3p, hsa-miR-200a-5p, hsa-miR-19a-3p, hsa-miR-3612, hsa-miR-5692a, hsa-miR-744-3p, hsa-miR-627-3p, hsa-miR-4768-5p, hsa-miR-6720-5p, hsa-let-7d-5p, hsa-miR-650, hsa-miR-98-5p, hsa-miR-6079, hsa-miR-4537, hsa-miR-196a-5p, hsa-miR-3662, hsa-miR-30a-5p,
hsa-miR-4299, hsa-miR-433-3p, hsa-miR-338-3p, hsa-miR-3122, hsa-miR-518b, hsa-miR-93-3p, hsa-miR-30d-5p, hsa-miR-1284, hsa-miR-424-3p, hsa-miR-4659b-3p, hsa-miR-3155a, hsa-miR-6886-5p, hsa-miR-4639-3p, hsa-miR-7855-5p, hsa-miR-146b-5p, hsa-miR-6785-5p, hsa-miR-1224-5p, hsa-miR-7154-3p, hsa-miR-552-3p, hsa-miR-139-3p, hsa-miR-4755-3p, hsa-miR-3913-5p, hsa-miR-4728-5p, hsa-miR-3151-3p, hsa-miR-1294,
hsa-miR-4738-5p, hsa-miR-6086, hsa-miR-4802-5p, hsa-miR-6831-5p, hsa-miR-520a-5p, hsa-miR-4659a-3p, hsa-miR-548aw, hsa-miR-7154-5p, hsa-miR-4710, hsa-miR-362-3p, hsa-miR-4303, hsa-miR-939-3p, hsa-miR-6507-5p, hsa-miR-4471, hsa-miR-4327, hsa-miR-4524b-3p, hsa-miR-877-3p, hsa-miR-623, hsa-miR-4287, hsa-miR-6778-3p, hsa-miR-6883-5p, hsa-miR-548u, hsa-miR-4262, hsa-miR-6514-3p, hsa-miR-6512-3p,
hsa-miR-30b-3p, hsa-miR-4799-5p, hsa-miR-3679-5p, hsa-miR-6894-5p, hsa-miR-19b-3p, hsa-miR-525-5p, hsa-miR-6823-3p, hsa-miR-3614-5p, hsa-miR-654-5p, hsa-miR-30c-2-3p, hsa-miR-665, hsa-miR-4753-3p, hsa-miR-532-3p
